Organism: Homo sapiens
Source: DSigDB
Evidence: approved drug, PubChem bioassay activity

Targets (8):
- ABCB1 (ATP binding cassette subfamily B member 1)
- ALDH1A1 (aldehyde dehydrogenase 1 family member A1): Potency 3.5481 uM
- DRD2 (dopamine receptor D2)
- DRD3 (dopamine receptor D3)
- HTR1A (5-hydroxytryptamine receptor 1A)
- KCNH2 (potassium voltage-gated channel subfamily H member 2): Potency 14.1254 uM
- PRKACB (protein kinase cAMP-activated catalytic subunit beta)
- PRKAR2B (protein kinase cAMP-dependent type II regulatory subunit beta)

Compound: Buspirone hydrochloride
